KEGG_NON_HOMOLOGOUS_END_JOINING
Homo sapiens, MSigDB 2026.2.Hs, KEGG legacy pathways

Non-homologous end-joining. Nonhomologous end joining (NHEJ) eliminates DNA double-strand breaks (DSBs) by direct ligation. NHEJ involves binding of the KU heterodimer to double-stranded DNA ends, recruitment of DNA-PKcs (MRX complex in yeast), processing of ends, and recruitment of the DNA ligase IV (LIG4)-XRCC4 complex, which brings about ligation. A recent study shows that bacteria accomplish NHEJ using just two proteins (Ku and DNA ligase), whereas eukaryotes require many factors. NHEJ repairs DSBs at all stages of the cell cycle, bringing about the ligation of two DNA DSBs without the need for sequence homology, and so is error-prone.

Exact source: hsa03450

Members (13):
- MRE11 (MRE11 double strand break repair nuclease)
- NHEJ1 (non-homologous end joining factor 1)
- POLL (DNA polymerase lambda)
- XRCC5 (X-ray repair cross complementing 5)
- FEN1 (flap structure-specific endonuclease 1)
- LIG4 (DNA ligase 4)
- DCLRE1C (DNA cross-link repair 1C)
- PRKDC (protein kinase, DNA-activated, catalytic subunit)
- XRCC4 (X-ray repair cross complementing 4)
- XRCC6 (X-ray repair cross complementing 6)
- RAD50 (RAD50 double strand break repair protein)
- POLM (DNA polymerase mu)
- DNTT (DNA nucleotidylexotransferase)
